Organism: Homo sapiens
Source: Rat Genome Database Pathway Ontology annotations
Evidence codes: EXP inferred from experiment

Genes annotated directly: EXP from SMPDB (8):
- PRKACB (protein kinase cAMP-activated catalytic subunit beta)
- PTGIR (prostaglandin I2 receptor)
- GNG12 (G protein subunit gamma 12)
- GNB1 (G protein subunit beta 1)
- GNAS (GNAS complex locus)
- MYL3 (myosin light chain 3)
- ADCY2 (adenylate cyclase 2)
- MYLK (myosin light chain kinase)

Pathway: prostaglandin I2 signaling pathway
Prostaglandin I2 signaling exerts potent vasodilator and anti-thrombic effects. Its actions oppose those of thromboxane A2, the other prostanoid important for the cardiovascular system homeostasis.
Identifier: PW:0001531
Synonyms: prostacyclin signaling pathway
Parent terms: is a prostaglandin signaling pathway
